# hodgkin's lymphoma, nodular sclerosis

Organism: Homo sapiens
Source: Harmonizome dataset DISEASES Text-mining Gene-Disease Association Evidence Scores
Set type: disease
Association: gene-disease associations from automated text-mining of biomedical literature
Measurement: association by text-mining

Genes (50):
GJB2, SLC26A4, GJB6, GJB3, MYH14, TMC1, COL11A2, COL11A2P1, TECTA, FUT4, GIPC3, GPSM2, MYO3A, TBC1D24, PJVK, STRC, STRCP1, MYO15A, POU4F3, CT45A1, EYA4, ESRRB, WHRN, OTOF, UCN,
POU3F4, MYO6, EPX, COCH, CLCN7, MIR96, MIR183, BCL6, MAP9, SIX1, PTGDR2, NID1, FSCN3, PAX5, FSCN2, WFS1, DMPK, BCL2, PAX2, TIA1, FSCN1, CSF1R, HLA-DRB5, SDC1, CD19
